establishment of protein localization to organelle
Arabidopsis thaliana, Gene Ontology annotations

The directed movement of a protein to a specific location on or in an organelle. Encompasses establishment of localization in the membrane or lumen of a membrane-bounded organelle.

Identifier: GO:0072594
Synonyms: establishment of protein localisation to organelle
Parent terms: is a establishment of protein localization
Child terms with annotated genes: protein import into nucleus (52); protein transmembrane import into intracellular organelle (47); protein insertion into mitochondrial membrane (13); establishment of protein localization to chromosome (1); establishment of protein localization to chloroplast (61); establishment of protein localization to endoplasmic reticulum (37); establishment of protein localization to peroxisome (17); establishment of protein localization to vacuole (51)
Aspect: biological process
Evidence codes: IEA electronic annotation

Genes annotated directly (2):
- PAP2: involved in, IEA
- PAP9 (purple acid phosphatase 9): involved in, IEA

Further genes annotated to more specific terms (256):
PEX14, AT5G01760, AT3G08943, OEP16-1, AT4G26670, TIM23-1, TOM7-2, PEX6, ABA3, TIC21, AT5G04920, PEX10, AT4G15810, AT5G01590, AT1G12930, AT5G16880, CAO, AT3G09860, CLPC1, AT1G10390, CR88, Tic20-IV, RAN3, RAN-1, VSR2,
emb2737, AT1G76970, AT2G36540, AT3G09700, AT3G48570, AT5G49500, PEX3, AT5G61970, VPS41, AT5G24650, TOC64-V, TIM23-2, Tic20-V, AT5G05670, SCY1, TOM40, EMB3144, VPS37-1, EMB2773, AT4G04200, AT2G05120, SAR1, IMPA-1, HCF106, AT5G22210,
AT1G48160, FTSH12, AT2G46455, SGR4, AT2G34250, TIM23-3, TIM17-2, AT2G19080, IMPA-8, AT3G08947, ATG6, VSR6, VPS15, ATERDJ2A, CHX17, PEX5, DAL1, HSP93-III, AT5G05520, RAN4, emb1211, AT5G27430, AT3G08960, AT1G78720, AT2G39960,
AT3G11070, MAG2, RAN2, VSR5, ftsh4, VPS25, AT3G16310, emb2734, AT2G16960, ZR3, AT3G31960, TPR8, ATERDJ2B, AT3G44370, SD3, LON2, OXA1L, AT5G41685, AT3G29760, Toc90, PEX4, AT5G55510, AT4G27640, AT1G04945, NTL,
AT4G26190, SCY2, TIM50, SETH5, VPS28-2, TIC55-II, AT4G12760, VSR1, AT1G67650, NBR1, VPS22, AT5G53480, AT5G61880, AT3G59020, emb2458, AR192, RANBP1, EMB2766, NTF2A, IMPA-6, TFL1, TRN1, AT3G08790, TED3, PEX1,
AT1G67680, ATI1, PEX13, PEX19-1, VAMP727, AKR2B, Tic20-II, MOS14, AKR2, AT2G32760, AT4G35870, TOC33, AT5G66970, AT2G18770, AT1G26170, VSR7, AT1G48900, TXR1, TOC75-I, VSR4, TIM17-1, AT5G49305, RANGAP1, AT3G05230, AT5G18525,
ycf1, IMPA-2, IMPA-4, CHX20, MAG1, TIM44-1, OXA1, FtsHi1, AT3G49100, EMB1923, AT2G36680, AT2G41620, PSB29, AT1G06210, ALB3, AT1G24310, TOC75-IV, AT1G66080, AT5G60460, AT4G30600, cpHsc70-2, AT3G57350, AT4G38760, CPSRP54, SRC2,
CPFTSY, MOS6, TOM20-3, AT1G65080, TIM44-2, AT3G14120, AT5G28750, AT3G60540, AT5G63640, NUP155, EMB2083, GRV2, AT3G49560, SAD2, TIC40, AT1G15405, AT3G20920, AT4G24920, PEX7, AT5G03030, MDH, VTI1B, AT1G50400, TNO1, Tic20-I,
TIC110, IMPA-9, ATHSRP54A, AT1G21380, AT2G28390, FTSH11, AT1G63540, AT1G59660, AT5G59500, TOM20-4, ATI2, MOS7, PEX12, AT5G27280, MIA40, NUA, AT4G32910, XYLT, AT3G14910, TIM17-3, AT5G50460, TOC132, AT4G32760, AT2G43640, CIA2,
IMPA-7, AT4G32250, SYP21, AT1G68730, cpHsc70-1, AT2G38410, TOC120, AT2G24020, VPS28-1, TOM20-1, AT2G35795, TOC159, ycf2, PEX19-2, SNX1, PEX3-1, AT2G30050, VSR3, AT2G22425, TOC34, AT3G01340, AT5G11710, AT1G15130, NTF2B, IMPA-5,
SEC61 BETA, delta-ADR, TOC75-III, AT3G07910, TOM20-2, MGE1
